protein trimerization
Rattus norvegicus, Gene Ontology annotations

The formation of a protein trimer, a macromolecular structure consisting of three noncovalently associated identical or nonidentical subunits.

Identifier: GO:0070206
Synonyms: protein trimer assembly; protein trimer biosynthesis; protein trimer biosynthetic process; protein trimer formation
Parent terms: is a protein complex oligomerization
Child terms with annotated genes: protein homotrimerization (17); protein heterotrimerization (1)
Aspect: biological process
Evidence codes: IEA electronic annotation; ISO sequence orthology

Genes annotated directly (2):
- Cd74 (CD74 molecule): involved in, IEA
- App (amyloid beta precursor protein): involved in, ISO

Further genes annotated to more specific terms (18):
Steap4, Slc1a5, Slc1a2, Clybl, Scara5, Cdadc1, Pnpt1, Mif, Pxdn, Mbl1, P2rx7, Itln1, Sigmar1, RT1-M3-1, Mlkl, Col1a2, P2rx3, Alox5ap
